Organism: Homo sapiens
Source: Human Phenotype Ontology gene annotations

Genes with this phenotype in their diseases (1):
- GCLC (glutamate-cysteine ligase catalytic subunit): gamma-glutamylcysteine synthetase deficiency (OMIM:230450)

Phenotype: Late-onset spinocerebellar degeneration
Identifier: HP:0006904
Parent terms: is a Spinocerebellar tract degeneration
